Gene list: Human rhinovirus A55 2C (P2-C)
Species: Homo sapiens
Database: Enrichr library Virus-Host PPI P-HIPSTer 2020
Set type: human proteins that interact, or are predicted to interact, with a virus or viral protein
Resource: http://phipster.org/

Genes (19):
- AHCY (adenosylhomocysteinase)
- ATM (ATM serine/threonine kinase)
- ATP5F1A (ATP synthase F1 subunit alpha)
- BRCA1 (BRCA1 DNA repair associated)
- GRB2 (growth factor receptor bound protein 2)
- PAICS (phosphoribosylaminoimidazole carboxylase and phosphoribosylaminoimidazolesuccinocarboxamide synthase)
- PKM (pyruvate kinase M1/2)
- PSMC1 (proteasome 26S subunit, ATPase 1)
- PSMC4 (proteasome 26S subunit, ATPase 4)
- PSMC6 (proteasome 26S subunit, ATPase 6)
- SRC (SRC proto-oncogene, non-receptor tyrosine kinase)
- STAT1 (signal transducer and activator of transcription 1)
- STAT3 (signal transducer and activator of transcription 3)
- TAP2 (transporter 2, ATP binding cassette subfamily B member)
- TERF1 (telomeric repeat binding factor 1)
- TERF2 (telomeric repeat binding factor 2)
- TK1 (thymidine kinase 1)
- UBC (ubiquitin C)
- VCP (valosin containing protein)
